Organism: Rattus norvegicus
Source: Reactome, Enrichment Map gene sets
Note: members projected from human orthologs

Genes (147):
Cdc42 ENSRNOG00000063707 ENSRNOG00000065629 ENSRNOG00000066971 Wipf3 ENSRNOG00000067516 ENSRNOG00000067679 ENSRNOG00000070832 ENSRNOG00000063340 Fcgr1a Cyfip1 ENSRNOG00000066926 Hsp90aa1 ENSRNOG00000063329 Nf2 Igkvl10 ENSRNOG00000069766 ENSRNOG00000068059 ENSRNOG00000071091 Igll1 Ighl4 ENSRNOG00000070192 ENSRNOG00000068055 ENSRNOG00000066812 ENSRNOG00000070816
ENSRNOG00000063791 Nckipsd ENSRNOG00000066380 ENSRNOG00000063341 ENSRNOG00000065406 Abl1 ENSRNOG00000065670 Mapk3 ENSRNOG00000064582 ENSRNOG00000065690 ENSRNOG00000069940 Myh9 ENSRNOG00000069193 ENSRNOG00000062762 AABR07034730.2 Nck1 Wasf2 ENSRNOG00000065160 ENSRNOG00000063422 Abi1 ENSRNOG00000066431 ENSRNOG00000063572 Fcgr3a Cyfip2 ENSRNOG00000070810
ENSRNOG00000066072 ENSRNOG00000062976 Igkv2-112l1 Wipf1 Arpc1a Vav2 Myo9b ENSRNOG00000070812 Actb ENSRNOG00000067025 ENSRNOG00000065675 ENSRNOG00000066904 ENSRNOG00000066406 ENSRNOG00000068499 ENSRNOG00000071049 Abi2 AABR07061001.1 ENSRNOG00000066814 Igkvl12 ENSRNOG00000067273 Arpc2 Nckap1 Crk AABR07065812.2 ENSRNOG00000062682
Igkv8-30l1 Iglc1 ENSRNOG00000063148 Igkvl-ps6 ENSRNOG00000063550 ENSRNOG00000062915 ENSRNOG00000064061 Actr3 ENSRNOG00000068381 ENSRNOG00000064041 ENSRNOG00000066785 Actr2 Elmo1 ENSRNOG00000069828 Fcgr2b Arpc3 Arpc1b ENSRNOG00000070247 AABR07065813.1 Cd3g ENSRNOG00000068847 Pak1 ENSRNOG00000064481 Cd247 ENSRNOG00000067233
AABR07065808.1 ENSRNOG00000069901 Arpc5 Rac1 Btk Actg1 Myo10 ENSRNOG00000066203 ENSRNOG00000065181 Mapk1 Syk ENSRNOG00000062324 ENSRNOG00000064085 ENSRNOG00000067603 Myo1c AABR07060971.1 ENSRNOG00000066010 Elmo2 ENSRNOG00000067883 Wasf1 Nckap1l Brk1 ENSRNOG00000069491 Myo5a Limk1
Igkvl13 ENSRNOG00000066922 ENSRNOG00000065564 ENSRNOG00000070933 ENSRNOG00000070244 ENSRNOG00000065237 Vav3 ENSRNOG00000064245 AABR07065782.1 ENSRNOG00000062853 Baiap2 Arpc4 ENSRNOG00000067010 ENSRNOG00000069427 Hsp90ab1 ENSRNOG00000065855 Wasf3 Ptk2 Vav1 ENSRNOG00000067643 Grb2 ENSRNOG00000070091

Pathway: Regulation of actin dynamics for phagocytic cup formation
Identifier: 10185509
